# neurotransmitter receptor transport, endosome to postsynaptic membrane

Organism: Homo sapiens
Source: Gene Ontology annotations
Aspect: biological process
Evidence codes: IBA biological aspect of ancestor; IEA electronic annotation

The directed movement of neurotransmitter receptor from the postsynaptic endosome to the postsynaptic membrane in transport vesicles.

Genes annotated directly (8):
- VPS35 (VPS35 retromer complex component): involved in, IEA
- GRIP2 (glutamate receptor interacting protein 2): involved in, IBA; IEA
- SCRIB (scribble planar cell polarity protein): involved in, IBA
- RAB11A (RAB11A, member RAS oncogene family): involved in, IBA; IEA
- NSG1 (neuronal vesicle trafficking associated 1): involved in, IEA
- LRRC7 (leucine rich repeat containing 7): involved in, IBA
- RAB8A (RAB8A, member RAS oncogene family): involved in, IEA
- GRIP1 (glutamate receptor interacting protein 1): involved in, IBA

Identifier: GO:0098887
Parent terms: is a neurotransmitter receptor transport to postsynaptic membrane; is a neurotransmitter receptor transport, endosome to plasma membrane
